Gene list: TAF1 neural cell hg19
Species: Homo sapiens
Database: Enrichr library ENCODE TF ChIP-seq 2015
Set type: target genes near binding peaks of a transcription factor in ChIP experiments
Resource: http://genome.ucsc.edu/ENCODE/downloads.html

Genes (1546):
NDUFS3, DNAJC27-AS1, CES2, H3C11, PGLS, FAM220A, DLST, GNB1L, PPP1CC, TM9SF2, C19orf48P, COPS6, MRPS9, MOSPD1, RNF169, SAMM50, KLHL27, RTL8B, HEMK1, SLC19A2, FSAF1, FLJ43390, PNN, CNOT11, HNRNPUL2,
MRPS2, SLC26A2, FMNL2, PPP4R3B, SERTAD1, HELQ, MRPS12, PAF1, STK35, SRRM4, TMEM132A, CCNK, ARX, THOC1, SPICE1, BLCAP, ZBTB4, REV1, YKT6, YY1, EEF1A2, NDUFA7, DDX46, GGA2, SLTM,
PKN2, ZNF484, BBS1, HNRNPA1L2, NEURL2, RPL26L1, RPL21P28, MTSS1, COQ9, TIMP2, WDR31, TARDBP, ATG9A, DGCR6L, POT1, TMEM192, SPPL2B, NOP53, DNAJC27, XKR7, TMEM35A, ENDOG, LBH, ING4, MRPL38,
ZDHHC13, PDCD7, TSC1, SUMO3, RNF141, LRRC57, ATP6V1G1, CALR3, FRG1, KIF1A, TMEFF1, METTL25, RANBP6, DCLK1, BECN1, POLR2C, KLHL18, CSNK1G3, NAA38, CCDC15, UBALD2, RSRP1, POGLUT1, ZNF135, MTMR2,
MDH2, FAM3C, ZNF500, PIGV, NDUFB10, UQCC3, TIMM17A, SAP30BP, COA4, DSCAM, CHCHD10, AP3B2, MCPH1, DLG3, UQCC2, P4HA1, INO80D, SFSWAP, TADA1, SRSF3, EIF5A, TCHP, UGGT1, FNDC3B, GALT,
MAPK6, PPP2CB, ZNF767P, CCDC66, ECHS1, PGS1, TIGAR, CD2BP2, TUBG1, UBA2, DHDDS, C1orf52, PABIR1, KIAA0825, LOC729156, UBALD1, YAF2, KDM2A, ZC2HC1A, C1GALT1, C1orf74, ZNF35, STK4, OIP5-AS1, STRIP2,
TSR1, RPAP2, RAB11B, ATG4D, COMMD9, PCYOX1, IDH3B, MRPS21, LIG4, SEPTIN11, MYLIP, LTO1, PCDH8, CPLANE1, MCAT, ARMCX1, UBQLN2, NFS1, RIOX1, SLC4A2, SEMA6A, PCDHA4, EXOC2, TIPARP, TMEM14A,
AGFG1, SCYL3, EIF4EBP2, TIAL1, BPGM, MRPS34, PRKCSH, ZNF266, NME1-NME2, PANK4, LEMD2, ACAD10, PCDHB2, CNPY3, SF3A3, EPRS1, TMEM198, JUP, POLH, TIMM13, ZNF789, DLD, CEBPG, RBM26-AS1, ZNF517,
ZNF672, LYAR, PDS5B, STK11, ST6GAL1, TARBP1, RPL37, CSTF2T, ACSL3, RBM8A, QTRT1, CHCHD5, ZC3H7B, MAD1L1, HNRNPAB, SSNA1, UGCG, SLU7, STAT1, USP3, KIF9-AS1, NPPC, COPS2, RPL35, CCDC43,
ALAS1, MRM3, VAMP2, ACTG1, BAG4, NFAT5, NOP58, BCAS2, MIS18A, AURKAIP1, ZNF738, TMEM134, MRTO4, VPS50, LSM14B, UTP25, ANKRD49, SNRNP48, ARL14EP, LRRC8B, TOMM22, ZC3HC1, GNB2, FBXO34, GDAP1,
PSMD13, ZCCHC3, COA6, ARL2, BMS1P4, VPS25, DNAAF5, PSMD2, PLXNA2, BAX, TTI2, UBXN7, ZNF563, LOC148189, MTHFSD, PPA1, RPS28, AGL, SYAP1, MAML1, NUP188, NME1, GTF2A2, ZNF878, MKKS,
RNFT2, CPT1C, AKAP6, IQGAP1, RWDD1, EXOSC6, SCO1, ENO4, ZNF8, ENTPD6, TBC1D13, USE1, PIGT, EDC3, EIF2B4, LASP1, CACTIN, ADAT2, SEC16A, INTS5, CIAO2B, SART1, BCDIN3D, SEMA4F, EPG5,
MED18, GOLT1B, FAU, CHRNB2, PRDM10-DT, HIF1A, CIRSR, FANCD2, TMEM165, ITFG1, IQCC, RSAD1, UBL5, CTNNBL1, RPL8, ST6GAL2, MDM2, LRRC40, EXT1, SLC48A1, FNBP1, PGAP3, HMBOX1, PEX39, C18orf32,
EEF1AKMT2, POLR2E, GATAD1, FBXO31, ZNF785, NMT1, MTREX, NPAT, THUMPD1, DANCR, SNRPD1, RBM22, RPP25L, PRAF2, SLC8A3, PPID, SMAD5, CPEB3, MRPL37, TAF2, MAEA, FAHD2A, KMT2E-AS1, PEX3, C1orf35,
TRPC4AP, MARF1, LRRC47, CHKA, RNF26, FARP2, ZNF442, ANAPC2, STX5, HMGCL, CAPZA1, SEC31A, TOMM7, DGCR6, WDR33, TPCN2, MYCBP2, H1-10, OTUD3, FOXK1, MRPL3, ECH1, RNASEH2A, RPS6KA5, RPS9,
YAE1, DPY19L3, TCEAL8, RBM15B, SPTLC1, PEX19, UBA3, GLYR1, ZNF419, SNURF, UGP2, TAF13, CHCHD1, TUBB4B, OGT, PSMC5, TIMM29, WDR24, CCT6A, NFX1, UQCR10, SIRT6, NCAN, PARK7, ACLY,
ALKBH3, GRIA2, TRPT1, MECR, NBEAL1, WDR25, ZFC3H1, POP7, SEC23A, JPX, LOC100286844, SPPL3, TYW1B, BTF3, SMC5, RRP15, TSR3, SLC25A40, NDUFAF1, HMGXB3, UTP14A, KDM3A, U2SURP, KBTBD4, TOR1AIP2,
GOLGA5, SPAG16, MRPS11, COX7A2, ACTN1, MAP2K3, PARN, RIC8B, CD24, GEMIN2, BEX4, RPL12, FDXACB1, LOC145783, MAP2K4, RRM1, RUVBL1, GUF1, GNAI2, BIN3, LTN1, HSPA5, HECW2, PSMA4, CLNS1A,
GADD45B, EXOSC3, UTP23, FAM117B, TOR1A, LRRC59, LOC257396, PTPN5, ABCC5, AREL1, DCP1A, INTS12, ARF1, EIPR1, UQCRQ, SMAD1, GOLGB1, MRPS24, TRMT10C, GGCX, PIGP, TRMT2A, KLF12, TCEA1, APAF1,
DDX23, CCT6A3P, MYCL, ST3GAL3, DCP2, WFDC3, TMED9, CDNF, UBOX5, MCU, SCAND3, POLR2F, MIR1292, TMEM203, APH1A, FLCN, DRG1, PITPNA, EDF1, CPEB2, ZIC3, SFPQ, ASL, TOP3A, JMJD4,
REPS1, VPS11, LARS2, ISCA1, C11orf58, CKAP2, ATG4B, RAD23A, PWP1, ZNF595, NPTXR, LOC728613, SUN1, CDC42SE2, ZBTB26, TFB1M, NOL10, GPC2, SDHC, GAA, TRMT61B, CACYBP, FAAP100, TRIAP1, ATF7IP2,
SMIM29, MARCKSL1, POLQ, CD2AP, TMEM18, ZNF329, UBA52, UCKL1, SNU13, COQ5, ARL4D, CKLF, ZSCAN12, MRPL47, VCL, RPL23A, LAMTOR1, SNHG3, MRPS7, C1orf220, BSCL2, SAP30, LOC389705, GFM2, ASPSCR1,
EXTL1, HARS2, EPHB3, CFAP119, PIP4K2B, ZCCHC9, UQCC6, USP53, ZNF143, TIGD4, MPZL1, URM1, ABI2, TTC14, LOC100268168, DNM1L, FLVCR1-DT, LOC100499467, SLC25A30, NOM1, BCS1L, GNPTG, GPAT4, MRPS17, DYNC2I2,
NARS1, CUL3, LOC100131067, ZNF43, MRPL46, PRPF18, UBR4, LOC100507266, VMA12, CAGE1, ZBTB3, XTBD1, MDN1, NIPA2, COA7, OGA, RPL41, FLYWCH1, NEMF, MKRN2, WDR43, PJA2, SMIM20, VDAC1, GON4L,
QSOX2, ZNF197, PTPRK, C18ORF21, LIN52, CARMIL3, ARMC1, TTLL7, PEG10, PLEKHM2, SDF2, PPWD1, ANAPC16, ERCC3, LOC100130155, ELAVL3, MMP17, ZNF660, OAZ2, TM9SF3, OST4, UQCC1, ZC3H6, ATP5MC3, CWC15,
NAF1, ANKRD26, TCTN1, GLRX3, FKBP2, OTUD7B, CWC27, SPHK2, CDKN1C, TAFAZZIN, TMEM175, IPO13, NFKBIL1, ARMCX3, SARNP, SNRNP200, EPHA4, FRS2, SNHG1, EFNA3, TIPRL, SPRED2, SPATA7, SH3BGRL2, FRMD8,
KIAA1586, ZNF317, LOC642852, LIMA1, SEC22A, PLPBP, VCPKMT, APTX, PSMA7, PEBP1, ZNF333, EMC4, TTC8, TJAP1, SAR1B, PSPH, LOC100507250, DNAJC18, CARS1, DOLK, ERAL1, FRAT2, FUS, TRIT1, SPOCK1,
LMTK2, BCKDHB, GATC, NDUFA13, MTERF4, IRF2BP1, PEMT, DHX8, MRPS10, TOMM5, DPH1, ZNF16, RFWD3, PEX14, TMEM8B, CCDC7, VAT1L, KANSL3, LCLAT1, EXOC4, MYH9, CDCA5, AZIN2, UBR3, COMMD2,
HMGB1, EMC7, KHDC4, ZFAND2A, USP11, CLCC1, OVCA2, CARF, KLHL24, PEX16, TBL3, TYW5, SNAPC3, MTIF2, NRP2, LDAH, METTL3, MIR4453HG, PPP1R2, MAPK1, TSPYL2, ZNF180, NKAP, ARHGAP12, FAM13B,
BCL2L2-PABPN1, ZNF33B, TMEM259, TARBP2, RPL18A, HLTF, SIRAL1, SPNS2, HAPSTR1, NCOA3, LOC100272217, SCRN3, NUDT9, DCAF5, RIOK1, MRPS15, PRMT3, PUS3, DCC, METTL18, USP21, MAP2K1, POLR1F, DNAJC30, RPL23,
FOXN2, ATF6B, LOC253039, INTS1, MAX, FGFR1OP2, PRPF8, ZNF132, NSRP1, TACO1, RAB22A, MBD5, GOLGA4, TBCD, ORC5, CCSER1, COX19, NAA20, SHLD1, ZNF491, ZNHIT6, PRPF6, ZNF426, LOC100507634, CLTC,
MIAT, PAG1, LOC100287015, ZFYVE27, RIMS1, NUS1, STARD5, ALG12, RBM34, SVIL, NIP7, PRMT7, SLC31A2, CDK9, TMEM14B, NDUFAF5, ERRFI1, ADPRS, ZBTB21, ZNF772, ATXN1L, SMNDC1, SLC38A10, TMPO, PMPCB,
TXNDC9, SIX3, TCN2, SMC1A, PMM1, SLC15A4, ARL2-SNX15, COG3, RBBP9, PES1, PPFIA1, RCBTB1, UBE2D1, YTHDF3, TTTY15, AP3M1, CDC37L1, GLOD4, PRDX2, CPSF2, MIR320A, TPX2, ZNF271P, ARHGAP33, CERS5,
RPS11, LOC145216, FAM219A, FBXW11, RPS21, TAOK2, FYRD1, HIGD2B, PRPF38B, RMDN3, RPL19, RABAC1, ZBTB43, SENP5, EXOC7, MTR, ATF7, PSIP1, MPV17, ZCCHC7, RAB21, LOC100129518, GARRE1, H1-10-AS1, CPSF7,
UBL7, LSM7, KLF10, ZNF529, NOL11, ARFGEF1, MRPS14, N4BP3, CLVS2, USP48, FTL, KLC1, MRPS18C, DNAJB2, TIMM10B, WDR48, BRAP, LOC100507501, APC2, RBM27, GABRA3, TIGD7, CREBL2, ATL2, PMPCA,
DPM1, TPD52L2, FAM120B, GSS, ARF4, ZNF493, RPL9, KCNQ1OT1, LOC401431, RABGEF1, PHB2, IFNAR1, RRP1B, STYXL1, APEX1, KBTBD7, LOC100507557, THAP3, BACC1, MIR3178, HAUS2, PYGO2, FEM1A, ATP6V0B, SNHG15,
YIPF2, RANBP2, PLCXD2, RPS10-NUDT3, SMG9, MICOS10-NBL1, TMEM69, RPS26, THAP9, LINC01547, EDRF1, LNPK, ZCCHC17, CEP19, REL, RIPOR2, ZCCHC4, MRPS27, CTTNBP2, ZNF844, DNAJA2, WDFY1, ZNF7, PTPN11, SLC7A6OS,
TMCO1, COX7A2L, GAK, KDM4B, PCDH10, TMEM256-PLSCR3, FLJ37035, PRCC, TMEM170A, P4HTM, YEATS4, SS18L1, GOLM2, NOC4L, SLC38A6, RSL24D1, MAP1S, MYO18A, RTF2, EMC2, FSCN1, SCAF11, TMEM43, EDC4, ACTR5,
DNTTIP1, GATD1, NUDT1, DBN1, TMEM167B, RTF1, CKLF-CMTM1, PCSK5, LINC01551, SDHAF1, STX18, FSIP1, LOC643770, QRSL1, TNKS2, INTS13, AP5S1, VPS53, TRIB2, SIK2, KCTD5, EIF2B1, NSL1, IRGQ, SLC2A6,
CCT6B, RIMOC1, PHF21A, RABEP1, NOL7, EIF3J, SMG5, PIGG, YIPF5, AMER2, PTCD2, ZNF770, VWA5A, RPL7L1, MXI1, NSMCE2, NPAS4, RPLP0, DBI, SHC3, E2F6, LRSAM1, NBAS, MTMR3, NDUFAB1,
RPUSD4, IFFO1, EIF3M, NFKBIB, SLC35F5, CHGA, AHCYL1, PANX1, PPCDC, ZNRF1, PGK1, MRPS16, ULK1, LDLR, GRHPR, OGFOD3, RPTOR, SMARCA4, EIF3A, TRAFD1, AASDH, MBTD1, MTMR6, CASTOR3P, ZNF75A,
POLG, NCAPH2, IKZF5, RPL28, TMEM87A, WDR1, SAE1, INTS11, TAF12, DGCR2, METTL14, IDH3G, THAP2, OFD1, NUP54, ATP6AP1, EIF3H, COX7B, ACTR10, EXOSC1, AATF, MPI, AQP11, GLS, WARS1,
TIMM8B, HIPK1, ZNF674, KIAA2013, FBXL3, EIF1, DNAJC2, RASL11B, ALG14, NXF1, LOC100507341, CHSY1, STX7, NOCT, OSGEP, NUP107, HINT2, GEMIN7, FBXL9P, PSMB4, GANAB, RCC1, HARS1, UTP20, SPTLC2,
SEPTIN10, TCAIM, TSG101, GPKOW, MIR3928, VPS37B, PDE8A, FCF1, PPP2R5E, SCD5, ZNF879, FBXO21, TOP3B, CTR9, SNHG7, SNAI1, BYSL, SEC13, BCL7A, THSD1P1, TMEM267, DNAJC1, PARPBP, EZH2, NIPBL,
CDK19, ELP6, VAC14, TPRKB, ANKRD27, FOXRED2, C17orf75, PPIH, NELFA, DOLPP1, AOPEP, WDR12, MBD2, CREBRF, USP8, CNBP, DUSP18, SMIM15, SYP, ATP5F1C, SC5D, PDE12, LUZP1, ETF1, TMEM260,
OAT, ZNF354B, SUPT5H, WBP11, LAPTM4A, RPL37A, MEGF8, SSBP1, BCLAF1, SF3B5, TBC1D30, CENPO, DTD1, SLC25A36, ZNF74, RPS27, BRPF1, B9D2, FAM171A2, LOC100506343, GTF2H5, ZNF718, EXOSC7, SERBP1, DRG2,
RPS10, PACSIN2, RAD1, CLASRP, ADCK5, SYN1, BLOC1S4, LOC100506428, TMSB15B, MAN2C1, CYC1, MIR181A2HG, PDSS2, LOC100289230, JMY, RPS6KB2, RPS6KB1, CALM1, KMT2E, LOC100129427, CFAP298, TAF1A, EPHB2, RFXANK, RND3,
SLC35A3, SEC22B, CNOT6, C1D, GPALPP1, ETV5, LOC100507246, CDK5RAP1, RTN4IP1, USP24, COA5, TAF7, LRRC41, CAB39, ZNF251, ZNF703, RNF185, ZFAND1, GUSB, EIF4A2, RP1-177G6.2, FBXO22, DNTTIP2, C21orf91, ADPRM,
PRKAA1, ATP6V1G2, PYGB, INSM1, RB1CC1, RBM4B, GTF2E1, MTHFR, H2AC8, HMGB3, SBNO2, MTERF1, RPSA, PCIF1, ZSWIM1, SGCB, CX3CL1, UBE2W, CTNNB1, NSMCE3, RBL1, FOXRED1, NDEL1, SLC50A1, PRDX5,
DUS4L, ITPR1, IRAG1-AS1, LGR4, TADA3, VIRMA, NUDT21, NUCKS1, PSMD6, CCDC71, IST1, SPRTN, KDM4A, KLHL12, COPS4, TTC21B, SS18, RPL13, DUS2, ZNF25, CARD8, TUBB4A, ACP2, ZNF763, NRBP1,
XPO4, PABPC1, TFIP11, ANKZF1, HNRNPUL2-BSCL2, HMGN4, YIPF3, LOC100505826, EXOSC2, SOCS3, DBNL, BLOC1S6, ZNF414, FYN, NECAP1, PIP4P1, ZNF621, ZFP82, DCAF10, NPLOC4, EFNB1, DENR, UBE3B, AGGF1, NSUN3,
GNPDA2, DSTYK, SRSF11, MRPL12, ARFIP2, TGDS, RFT1, ANP32E, CFAP20, RPS19BP1, NUDT16L1, NUP93, UFSP2, DPM3, ZC3H18, ZBTB49, MDM4, ZNF461, SEC23IP, SRPRA, CEP85, APBB3, COA3, RPAP1, TATDN3,
AZIN1, LIN7C, XBP1, ZNHIT3, MRPL50, MRE11, H2AC12, GTF2H3, GNB1, GRHL1, NUP133, YBEY, VPS37D, SHARPIN, CEP350, SLBP, AKAP9, ZNF17, TOMM70, MICOS10, MRPL20, ZNF292, ARL8B, WDR20, TPP2,
NUDCD3, VTI1A, RHBDD1, COX10, USB1, NUBP1, VPS29, RPL21, MPLKIP, SRRM3, SRP68, CLCN6, FERRY3, ZNF277, HNRNPD, H1-4, JUNB, XPC, TAF1D, UTP6, BBX, ZNF425, NAT10, FARSA, H3C1,
TOP1, EPHA3, SFRP1, ESF1, CCDC117, ZWILCH, CYB5B, ZNF559-ZNF177, CIAO3, TMEM128, BNIP3L, TRAPPC14, BAZ1B, GATD3, LOC100131564, SEPTIN7P2, RBM45, TMEM79, ACOT8, ORC2, PSMC6, AGK, NDUFB6, ADAT3, SMPD3,
COX8A, JRK, ZNF510, IBTK, TP53INP2, TNIK, RPL34, RPS7, RRP1, RAB7A, GALNT10, KRCC1, LOC652276, ZNF655, TOMM34, MPC1, MRM2, INVS, COX6B1, KTI12, LEMD3, ZNF451, MED1, GMPR2, PGGT1B,
ELP4, ENAH, ALK, WASL, COPB1, HERPUD2, TBC1D22B, DCTN3, ARL5B, PLPP6, PJA1, SYF2, RPP38-DT, CPEB4, ERMARD, IPO11, CPD, MRPL17, ZNF397, CHD4, ACBD5, PIK3R4, ME2, TRAPPC3, CLIP3,
OGG1, PUM1, RACK1, RPS8, PSMD5, DDX19A, BBS4, VPS33B, TAX1BP3, DPH5, KDM5A, HIKESHI, CFAP184, IGHMBP2, LOC391322, TRAF3IP2-AS1, CITED4, BRF2, TMEM256, UBXN2A, SURF6, LOC401397, NIPSNAP2, FASTKD5, GSTCD,
ACO2, GOLGA1, CEP192, PHF14, ATR, SURF2, MRPL21, RFC3, LAP3, ZNF23, NOSIP, UBE2G1, ZMAT2, EPB41L5, PHTF2, TDRKH, CHRAC1, DDX20, C22orf23, E4F1, RPL22, ANKRD10, FAM32A, GTF2IRD1, NME6,
SMIM8, MED23, STXBP3, FASN, POLR1C, EIF3D, ASCC3, ZFPL1, GMPPA, FAM168A, ERVK13-1, PICK1, NDOR1, ETFA, ITGB1BP1, MSANTD2, DEF8, GTF2H1, MRPS31, LAMTOR4, RPL3, USP39, RPL18, FBXO48, H2AX,
STMN3, EIF4G3, DHDH, FBXO7, UBE2A, MATCAP1, UBR1, TCP1, EMC1, BCL2L2, TBCE, ISCU, UBB, RAB6B, GOSR2, LSM3, ANAPC13, CDC26, ZNF846, ZSWIM7, CWC22, PPP1R15B, SRSF9, TRIP4, NICN1,
SKIC8, TEAD1, TUBGCP5, RAB18, CCDC134, ZNF174, WASHC5, TIGD1, TMEM70, LOC284023, COPB2, GFOD2, ANAPC1, ZNF701, C11orf71, CHD8, PSMD11, FAM204A, NFASC, AAR2, CLCN7
